# MP:0006073 abnormal retinal bipolar cell morphology

Organism: Mus musculus
Source: Enrichr library MGI Mammalian Phenotype 2017
Set type: genes associated with a phenotype

Genes (11):
Atoh7 Cacna1f Crx Dscam E2f1 Erc2 Irx6 Mef2d Neurod1 Otx2 Syne2
